Gene set: hsa-miR-214-3p
Species: Homo sapiens
Database: Harmonizome dataset MiRTarBase microRNA Targets
Link: http://mirtarbase.mbc.nctu.edu.tw/php/detail.php?mirtid=MIRT000148
Set type: microRNA
Association: target gene-microRNA associations from low-throughput or high-throughput microRNA targeting studies
Measurement: association by data aggregation

Genes (28):
- AHSA1 (activator of HSP90 ATPase activity 1)
- AP3B1 (adaptor related protein complex 3 subunit beta 1)
- ARL2 (ARF like GTPase 2)
- ASF1B (anti-silencing function 1B histone chaperone)
- ATF4 (activating transcription factor 4)
- BCL2L2 (BCL2 like 2)
- CPNE7 (copine 7)
- CTNNB1 (catenin beta 1)
- DAPK1 (death associated protein kinase 1)
- EZH2 (enhancer of zeste 2 polycomb repressive complex 2 subunit)
- FLOT1 (flotillin 1)
- GALNT7 (polypeptide N-acetylgalactosaminyltransferase 7)
- HSPD1 (heat shock protein family D (Hsp60) member 1)
- MAP2K3 (mitogen-activated protein kinase kinase 3)
- MAP2K5 (mitogen-activated protein kinase kinase 5)
- MAPK8 (mitogen-activated protein kinase 8)
- PLXNB1 (plexin B1)
- POU4F2 (POU class 4 homeobox 2)
- PSMD10 (proteasome 26S subunit, non-ATPase 10)
- PTEN (phosphatase and tensin homolog)
- QKI (QKI, KH domain containing RNA binding)
- RASA1 (RAS p21 protein activator 1)
- SRGAP1 (SLIT-ROBO Rho GTPase activating protein 1)
- SRGAP2 (SLIT-ROBO Rho GTPase activating protein 2)
- TP53 (tumor protein p53)
- TWIST1 (twist family bHLH transcription factor 1)
- XBP1 (X-box binding protein 1)
- YWHAQ (tyrosine 3-monooxygenase/tryptophan 5-monooxygenase activation protein theta)
